Organism: Homo sapiens
Source: miEAA, NPInter mature

microRNAs (26):
- hsa-miR-1255a
- hsa-miR-339-3p
- hsa-miR-3134
- hsa-miR-219a-1-3p
- hsa-miR-607
- hsa-miR-29b-2-5p
- hsa-miR-3065-3p
- hsa-miR-335-3p
- hsa-miR-139-3p
- hsa-miR-1255b-5p
- hsa-miR-2054
- hsa-miR-548v
- hsa-miR-129-2-3p
- hsa-miR-767-3p
- hsa-miR-29a-3p
- hsa-miR-143-3p
- hsa-miR-580-3p
- hsa-miR-4273
- hsa-miR-1911-3p
- hsa-miR-589-3p
- hsa-miR-29c-3p
- hsa-miR-3145-3p
- hsa-miR-4307
- hsa-miR-432-3p
- hsa-miR-3121-3p
- hsa-miR-593-3p

microRNA set: COL11A1
